Organism: Homo sapiens
Source: Enrichr library GWAS Catalog 2025
Set type: genes mapped to variants associated with a trait
Resource: https://www.ebi.ac.uk/gwas

Genes (9):
- FBXO33 (F-box protein 33)
- AGER (advanced glycosylation end-product specific receptor)
- ZBTB38 (zinc finger and BTB domain containing 38)
- RNF5 (ring finger protein 5)
- ISCA2 (iron-sulfur cluster assembly 2)
- MACROD2 (mono-ADP ribosylhydrolase 2)
- PALLD (palladin, cytoskeletal associated protein)
- NOTCH4 (notch receptor 4)
- NPC2 (NPC intracellular cholesterol transporter 2)

Gene list: SOLUBLE RECEPTOR FOR ADVANCED GLYCATION END-PRODUCT LEVELS
